microRNA set: FAIM
Species: Homo sapiens
Database: miEAA, miRTarBase mature

microRNAs (4):
- hsa-miR-133b
- hsa-miR-192-5p
- hsa-miR-215-5p
- hsa-miR-9-5p
